Set: intracranial hypotension
Species: Homo sapiens
Database: Harmonizome dataset DISEASES Text-mining Gene-Disease Association Evidence Scores
Set type: disease
Association: gene-disease associations from automated text-mining of biomedical literature
Measurement: association by text-mining

Genes (18):
EBNA1BP2 HSF4 FXYD5 SCGB1D1 KLK8 GPANK1 GJB6 NEUROD1 CD6 TGFBR2 TF CABIN1 ALB LCK PTCH1 CST3 NF1 NOTCH1
